Organism: Caenorhabditis elegans
Source: Alliance of Genome Resources disease annotations
Evidence codes: IEA electronic annotation

Associated genes (1):
- mls-2 (Homeobox protein mls-2): implicated via orthology, IEA based on HMX1 (Hsa), Hmx1 (Mmu)

Disease: oculoauricular syndrome
A syndrome characterized by microcornea, microphthalmia, anterior-segment dysgenesis, cataract, coloboma of various parts of the eye, abnormalities of the retinal pigment epithelium, and rod-cone dystrophy and a particular cleft ear lobule.
Identifier: DOID:0060482
Synonyms: HMX1-RELATED CONDITION; microphthalmia, microcornea, anterior segment dysgenesis, cataract, ocular coloboma, retinal pigment epithelium abnormalities, rod-cone dystrophy, and anomalies of the external ear; OCACS; SCHORDERET-MUNIER-FRANCESCHETTI SYNDROME
Parent terms: is a syndrome; is a Eye Abnormalities
